Organism: Homo sapiens
Source: Gene Ontology annotations
Aspect: biological process
Evidence codes: IMP mutant phenotype

Genes annotated directly (3):
- SCN5A (sodium voltage-gated channel alpha subunit 5): involved in, IMP PMID:22766342
- SCN1B (sodium voltage-gated channel beta subunit 1): involved in, IMP PMID:18464934
- TRPM4 (transient receptor potential cation channel subfamily M member 4): involved in, IMP PMID:27207958

GO term: membrane depolarization during Purkinje myocyte cell action potential
The process in which Purkinje myocyte membrane potential changes in the depolarizing direction from the negative resting potential towards the positive membrane potential that will be the peak of the action potential.
Identifier: GO:0086047
Parent terms: is a membrane depolarization during cardiac muscle cell action potential; part of Purkinje myocyte action potential
